Organism: Mus musculus
Source: Gene Ontology annotations
Aspect: cellular component
Evidence codes: IBA biological aspect of ancestor; IEA electronic annotation; ISO sequence orthology; ISS sequence or structural similarity

Genes annotated directly (2):
- Dhdds: part of, ISS; IBA; ISO
- Nus1: part of, IEA; ISS; IBA; ISO

GO term: dehydrodolichyl diphosphate synthase complex
A protein complex which is capable of dehydrodolichyl diphosphate synthase activity.
Identifier: GO:1904423
Parent terms: is a polyprenyl diphosphate synthase complex
